Organism: Mus musculus
Source: MSigDB 2026.2.Mm, Mammalian Phenotype Ontology

Members (1493):
Sike1, Bmp6, Otc, Chst2, Cyp2c70, Adcy6, Inhbb, Hectd1, Tcf20, Itgb6, Gm45799, Slc35d1, Sfr1, Gnptab, Rnf148, Dcaf5, Art1, Scfd2, Vrk1, Kctd1, Ubxn10, Cacybp, Arhgap29, Dennd5b, Cd33,
Pramel1, Zfp532, Ncoa1, Adck2, Cecr2, Acacb, Slc38a2, Spred1, Abcg8, Phyh, Lyplal1, Zfp644, Ythdf3, Krit1, Cth, Noc4l, Sytl1, Gckr, Ubqln4, Arrdc1, Mst1r, C5ar2, Gclm, Hsf4, Phc3,
Ifi27l2a, Cyp1a1, Gprasp2, Glrb, Cd300ld2, Lsm8, Lpin1, Clock, Tmbim1, Bloc1s2, Dbnl, Sirpb1a, Bhmt, Slc1a3, Nlrp3, Lrp6, Enkur, Phf8, Ncf4, Slc12a1, Hacl1, Cldn2, Alpl, Gtf2ird1, Sdsl,
Tmod1, Adar, Myh11, Pwwp3a, Chkb, Krt17, Yae1d1, Fbxl3, Comt, Amfr, Vps13b, Fam163a, Atp13a3, Hcar1, Gsk3a, Clec4g, Gja6, Cabin1, Ostm1, Tesk1, Il27ra, Mfsd1, Hpse2, Lrrfip1, Atp8b1,
Rfxank, Cdc42, Lyn, Nmnat3, Il9, Lrrc41, Slc9a9, Wdr47, Stat1, Epb41l1, Pdzd8, Gga3, Hmgcs1, Fndc9, Trim16, Mipol1, Spop, Colgalt2, Dtx4, Inmt, Paox, Hpcal1, Pus10, Abca17, Nmt2,
Mbip, Jmjd4, Exoc6, Ppp2r3a, Dse, Pilra, Cyp4b1, Nlrc4, Atp2a2, Fstl3, Tenm1, Has3, Csf1, Syngr2, Pttg1ip, Vav2, Coq8a, Ptp4a1, Phykpl, Dym, Abi2, Cfap36, Pak6, Sec31a, Dsg2,
Grtp1, Dmd, Yod1, Cdc37, Sgca, Lats1, Npy5r, Jarid2, Gatad2b, Ska2, Trpc1, Lmtk2, Csf3, Antkmt, Atpaf1, Ahcyl1, Dennd6b, Spr, Jmjd7, Rab3gap2, Golph3, Orm2, Fcmr, Spryd3, Prkaa1,
Cldn23, 4933411K16Rik, Tent4a, Zdhhc13, Awat2, Srxn1, Snx5, Lhx1, Prom2, Taf9b, Rbpms, Auh, Snca, Chn1, Nfkb1, Slc10a1, Il20rb, Col4a3, Lrp1, Ngfr, Clptm1l, Dusp1, Zc3h11a, Ppp1r9b, Cyb5b,
Tppp, Trub1, Acbd5, Arhgef6, Cyp11b2, Cyp2c23, Agpat3, Katnal2, Gc, Sirt3, Entpd5, Aldh1a3, Slc40a1, Ydjc, Slc4a5, Atg4b, M6pr, Psap, Slc4a4, Ier3ip1, Trmt10a, Pou2af3, Ren1, Dipk1a, Abcc2,
Cmtm7, Ccdc110, H4c2, Akap9, Pappa, Slc28a3, Wbp1l, C3, Rab3gap1, Ltn1, Cdkl2, Lss, Abca6, Hddc3, Stk35, Snx15, Ell2, Ace, Hmbs, Slbp, Pafah2, Slc39a5, Mettl24, Chmp4c, Duoxa2,
Ubn1, Foxj3, Akap7, Gfm1, Dap3, Sez6l, Tnfrsf1a, Rnf145, Kcne1, Pla2g2e, Cck, Usp20, Pzp, Bbc3, Tmem163, Tmem176a, Bpnt1, Macir, Plekhf2, Sod1, Krt87, Pex3, Shroom2, Chfr, Arv1,
Zfp423, Marco, Nos3, Denr, S100a14, Prss3b, Vti1a, Ctr9, Snapin, Myl2, Bscl2, Tlr4, Ppia, Hnrnpab, Lgals3, Vdr, Scn4a, Prkaa2, Kcnma1, Nog, D7Ertd443e, Ift20, Ifng, Mindy1, Tmem116,
Cdca8, Gosr2, Plekhm2, Mast3, Lyset, Cd38, Blcap, Zc3h12d, Cckar, Ncf1, Klhl3, Ghrhr, Trpm7, Hikeshi, Tnxb, Sgcg, Elk4, Npc1, Pde10a, Ccr2, Elovl5, Herc1, Mfsd8, H1f10, Jag1,
Rrad, Nos2, Dbil5, Dpp9, Vgll4, Agtr1a, Limd1, Eps15l1, Msi2, Stx6, Col10a1, Pla2g7, Dach1, Ndufs3, Ube2o, Myd88, Bco1, Epc1, Fuom, Lif, Ccl28, Eci3, Slc16a2, Lypla1, Impg2,
Nkx2-6, Ppp1r15a, St18, Cldn13, Adprs, Sec14l1, Ash2l, Tigd3, Pygm, Mstn, Pak2, Phex, Lrrc56, Mthfd1, Mgat4b, Rbfox3, Fars2, Tex261, Eln, Izumo1r, Golga3, Zfp469, Tbx3, Txnip, Ift88,
Mxd4, Elavl1, Glrx3, Epg5, Polr1d, Sfpq, Hook3, Prdx1, Stat6, Phf7, Ankib1, Septin6, Liat1, Rabgap1, Nox1, Ptgis, Aak1, Kif13b, Ttc28, Trpm2, Adora2b, Nop10, Rap1gap, Csnk2a2, Pcsk9,
Mphosph9, Cp, Iqgap2, Il23r, Bbs2, Cyp27b1, Bcr, Apom, Tmem129, Zmpste24, Cyp19a1, Erlin1, Bach2, Chic2, Gstm5, Mtarc1, Retreg3, Cgref1, Hip1, Cisd2, Serping1, Zfp513, Slc3a1, Rab33b, Mybpc3,
Ccdc50, Pacs1, Fhip2b, Drc7, Vcf1, Cystm1, Arhgef4, Zzef1, Cxcl5, Arpc5l, Rxfp2, 6430548M08Rik, Sbf1, Vamp8, Hdac4, Camsap3, Ap3b1, Uqcrh, Gja5, Foxd2, Zfp60, Tnip1, Saa3, Tomm6, Npr1,
Kmt2d, Sqstm1, Sp7, Pax4, Asf1a, Anxa1, Kcnn4, Teddm1a, Pfn1, Mcm10, Kiss1r, Mmaa, Taf6, Clcn2, Esyt3, Atp6v1b2, Ankrd28, Sel1l3, Prox1, Irf3, Rcn1, Vgf, Ldha, Tmem218, Cdan1,
Nr1h4, Gad2, Nat8l, Acbd3, Tyro3, Oma1, Esrra, Aifm1, Lrrk1, Tulp3, Mxra7, Secisbp2l, Prss12, Nf1, Mmp13, Atp6v1b1, Slc25a4, Ide, Erlin2, Smarcal1, Hcfc2, Barx2, Stim1, Pi4k2a, Zfp664,
Prkacb, Selenov, Gga1, Orai1, Zbtb43, Zfp281, Pgap4, Atp6v1h, Lum, Alms1, Pgbd5, Stx16, Dusp11, 1700034E13Rik, Fam20c, Kptn, Pdia4, Hmox1, Trmt2a, Sh3pxd2a, H1f8, Gatm, Cnih2, Asb7, Atp5if1,
Mrps34, Rrp8, Fasl, Ftsj1, Eps8l2, Lyz3, Ascl5, Hoxa2, 1500009L16Rik, Dhcr7, Cibar1, Lmnb1, Arhgap30, Fbxo48, Ap1ar, Thra, Gm26330, Pcdh9, Tbc1d16, Dner, Pfkm, Glt8d2, Mpg, Nufip2, Rybp,
Tmem41b, Ing2, Clcnka, Tmtc2, Atg9b, Cidec, Smarca2, Entpd6, Nefh, Cox15, Rdx, Epm2a, Ceacam3, Fhip1b, Usp1, Dnm2, Aasdh, Gse1, Mpv17, Tnks, Ccdc117, Baat, Ank, Tnfaip1, Pdcd6ip,
Kyat1, Il10, Spmip9, Zc3h12a, Bmi1, Glra2, Kif12, Itgb8, Dhtkd1, Marchf6, Wsb2, Rnf157, Sh3gl2, Zgrf1, Lrrc8d, Trappc8, Gsta4, Hdac10, Rbpjl, Gdap2, Srp9, Arrdc5, Dnajc17, Sp5, Arhgef2,
Acsm3, Shmt1, Emg1, Sema4d, Atp7b, Iah1, Tbc1d20, Slc34a1, Prkd2, Aldh2, Trp53bp2, Camk1, Gprc5c, Slc6a15, Cep19, Supt7l, Slco3a1, Tm6sf2, Qdpr, Foxn1, Chdh, Ajuba, Kbtbd2, Hadha, Ric1,
Gimap6, Cdipt, Cabcoco1, Ppargc1a, B4galnt2, Ndufs1, Gnb4, Cdc42ep3, Pxk, Rsad2, Hexb, Mrap2, Dclk1, Alb, Wdr37, Aqp12, Sidt2, Slc24a4, Hnf1a, Ccnt1, Satb1, Fads1, Sst, Zfp551, Dcun1d3,
Cidea, Epc2, Il6ra, Ces1d, Mylip, G0s2, Sik1, Spice1, Hs3st3a1, Pls3, Mpig6b, Tmem127, Atp8b2, Galk2, Xylb, Spin1, Tspoap1, Stoml2, Tmem106b, Ada, Cnpy2, Alkbh8, Faim, Galnt3, Umod,
Polr3d, Cyp27a1, Pgc, Slc25a21, Fgf23, Cyp17a1, Cpa1, Folr1, Egfem1, Obp2b, Sod2, Aifm3, Pip5k1c, Syn3, Por, Ap2a2, Mc4r, Bbs5, Rp9, Hsp90aa1, Mkrn2, Gria1, Slc47a2, Tlr2, Krtcap2,
Neto2, Gas6, Kmt2b, Pkig, Bbs4, Plag1, Rps2, Dtymk, Ccdc40, Pank1, Coq9, Cyba, Phf14, Mynn, Pcmt1, Nr0b1, Fbxo33, Pgrmc1, Tfeb, Alkbh6, Ampd2, Faf1, Atp5mk, Ptpn11, Phip,
Erc1, Ano5, Dgkk, Ldlr, Timp2, Nsun2, Nck1, Anapc1, Atxn3, Plekhh1, Cog2, Abhd17c, Tspan18, Acot12, Gzf1, Ldlrad1, Aass, Wbp2, Rbms1, Arhgef18, Il20ra, Col1a2, Slc8a3, Sync, Pip4k2c,
Tnfrsf11b, Msmp, Ccpg1, Daam2, Tmem70, Egr1, Tbc1d22a, Gde1, Zfp961, Exph5, Atp11c, Rwdd1, Wars1, Zfp697, 4933428G20Rik, Lclat1, Ewsr1, Clpp, Golt1a, Cdkn3, Fkbp10, Nr1h3, Hbs1l, Cpsf4l, Cpb2,
Glyctk, Casp8, Tafa4, Dcaf15, Aldh1l2, Stc2, Tmem237, Sptbn2, Ptprm, Barx1, Ffar2, Slx1b, Gna11, Pax5, Serpinb9, Tox, Kremen1, Rgl3, Mprip, Upp1, Adora2a, Agap1, Kif21b, Creb3l1, Hgsnat,
Terb1, Tmem212, Ms4a12, Calcr, Trappc10, Card11, Ubp1, Trim24, Ddit3, Cntn5, Slc29a3, Abcd3, Vav3, Tmem131, Sgsh, Tek, Iigp1c, Ube2j1, Syt17, Cmah, Map7, Hpca, Ltbp1, Bcs1l, Idua,
Cnot6l, Miga2, C1qc, Cant1, Usp30, Capn12, Bnc1, Bmal1, Mllt3, Kcnab3, Cnot4, Hps1, Prkcz, Macroh2a1, Elk3, Cpd, Nrn1l, Aff3, Pacsin1, Prrt2, Suco, Tnfsf10, Tanc2, Fgf22, Rogdi,
Ugcg, Rhbdd3, Fto, Zfp750, Ptn, Nr0b2, Irf6, Fcgr3, Rbm39, Pla2g5, Pstpip2, Med12l, Pts, Aqp1, Fnbp1, Smarcb1, Igfbp6, Sbsn, Gpr63, Bcorl1, Ank1, Rab23, Nrxn1, Dst, Ypel3,
Dhrs2, Zmym2, Slc2a12, Dbn1, Smim8, Coro1c, Nlk, Mtf1, Chd2, Gbe1, Tmem11, Gbp7, Rab3ip, Larp6, Slc44a3, C1qtnf3, Ly86, Twist1, Stimate, Kctd15, Gramd1c, Rbmx, Lmna, Ncam2, Pik3c2a,
Rnasek, Nherf2, Bzw2, Sucnr1, Gnptg, Dtx3l, Tmprss2, Babam1, Sik3, Tmem108, Usp12, Riok2, Clcn1, Snx8, Cxcl17, Fhl1, Slc51b, Gulo, Firrm, Stx11, Hint2, Lyz2, Adipor1, Slc38a10, Irf1,
Dnm1l, Fah, Aff2, Satb2, Cpe, Ush1c, Sgta, Alk, Cbx6, Ano3, Otop1, Trim29, Eea1, Prkd3, Fndc5, Ufl1, 4933430I17Rik, Gcdh, Endov, Thbs1, Rab27a, Usp18, Pik3cg, Gpbar1, Cib3,
Cnmd, Mybbp1a, Patj, Pip, Ldlrad4, Wdr45, Phactr1, Bbs7, Otog, Cyp7a1, Ppp2r5c, Ctsa, Abcb11, Nmi, Slc5a10, Abi3bp, Slc46a1, Tyw1, Zmynd12, Cdca5, Map3k7, Hsd17b1, Bpifb1, Sox8, Tysnd1,
Ap3s1, Cdin1, Timm8a1, Setd4, Rnf126, Ptpn23, Col18a1, Cul9, Mfng, Stxbp5l, Usp54, Zmym4, Dnajb11, Cast, Msra, Asnsd1, Pitx3, Abcb4, Susd6, Ces2a, Sox18, Loxl4, Rab39b, Kctd9, Asah1,
Sgcd, Lpar6, Flywch1, Ncor2, Fam234b, Kcnj6, Mocos, Antxr2, Asgr1, Bnip2, Adcy3, Odaph, Nhlh2, Fbf1, Klf7, Mysm1, Gbx1, Arhgef10, Gck, Asphd1, Aqp3, Atp10a, Cplx4, Fkrp, Rragc,
Wee1, Wdr27, Pramel31, Usp53, Samd8, Bltp3b, Aoc1, Nfe2l2, Selenbp1, Capn3, Cenpe, Tent5a, Topors, Gpr22, Hr, Cbr2, Dysf, Unc93b1, Degs1, Taok2, Mtss1, Bdkrb1, Ctdspl, Rnf10, Mrpl3,
Timm50, Cyp2ab1, Il22, Ndufb9, Ints9, Stk3, Mdk, Tanc1, Cyb561, Armc2, Kcng4, Irag1, Slc25a10, Eif4e3, Fbrs, Ofcc1, Relb, Rspo1, Pfas, Aopep, Atf4, Gpn1, Pik3c3, Setd6, Hnrnpd,
Asxl2, Hibadh, Cldn3, Nacc2, Hyal2, Thap11, Apbb2, Epb41, Ptgs2, Asl, Gm5127, Cyp4f14, Slc39a14, Rac1, Adgrg5, Cdh11, Trip13, Cav3, Syncrip, Apoc4, Npr2, Prf1, Cnga3, Prkra, Tgds,
Elp6, Arvcf, Gm1043, Ap4e1, Gpr87, Sfswap, Npcd, E2f6, Dgat2l6, Clca2, Wfdc2, Gpld1, Zkscan14, Tpd52l1, Cog6, Ipp, Il2ra, Depdc5, Kpna1, Crp, Ltbp3, Gins2, Chst8, Trafd1, Pcdhgc3,
Kbtbd8, Agtr2, Slc20a2, Ube3c, Cirbil, Cyp11b1, Mta2, Tmprss15, Slitrk1, Amt, Agt, Cwc22, Gpat3, Pcsk2, Nr3c2, Wnk4, Wwox, Zfp280d, Mir122, Fbn2, Yif1a, Als2cl, Cnn1, Hdac7, Slc30a8,
Zfp383, Mcfd2, Cd300ld, Gba1, Cebpb, Baz2b, Dnai3, Rps6kc1, Plaat1, Slc5a11, Arpc1b, Tuba1c, Fhip2a, Heph, Oat, Trp53, Mcidas, Enpp1, Enc1, Trmo, Pepd, Arl14, Mcts1, Sbspon, Fkbp9,
Lama1, Piezo1, Lsm1, Nudt16l1, Rwdd2a, Nsd3, Nup62cl, Irgm1, Twf1, Arr3, Lama4, Masp1, Hdgfl2, Vax1, Uaca, Birc6, Trpm1, Slco1b2, Col1a1, Hsd17b4, Sec24a, Arrb2, G2e3, Tram2, Mmd,
Chd7, Pparg, Tuft1, Mug1, Kazn, Grhl3, Insyn2b, Pitpna, Mthfd2, Tslp, F3, Sgms1, Esco1, Il18bp, Nlrp1b, Wac, Ing4, Tmem203, Dmp1, Rasal3, Mib2, Ghr, Mtmr3, Slc25a18, Sptbn1,
Hdac11, Col9a2, Klf14, Pitpnc1, Galnt18, Sart1, 2010003K11Rik, Lepr, Fbxo42, Asxl1, Mgrn1, Ffar4, Tyk2, Brip1, Cybc1, Naa10, Postn, Cyp2b10, Trex1, Clcn7, Hivep1, Tgfb1, Prl7b1, Rora, Col4a1,
Kif3c, Klk13, Aptx, Elovl6, Hpn, Miga1, Fech, Spo11, Nt5e, Large1, Ajap1, Ntaq1, Arb2a, Cdkl4, Csnk1g3, Slc5a5, Khdrbs3, Zscan10, Ccdc18, Rec8, Baz2a, Top2a, Xk, Usp47, Jak1,
Atp7a, Cyb5d1, 2700097O09Rik, Npr3, Phkb, Akap8l, Ifnar1, Ncaph2, Leprotl1, Ankhd1, Padi2, Gpr146, Chd9, Gnmt, Ccnd2, Apmap, Kcnb2, Trim27, Hipk3, Timmdc1, Pde3b, Fam199x, Itsn1, Rrm2b, Ap4m1,
Tex2, Ighmbp2, Lman1, S100a16, Scamp5, G3bp1, Bmp3, C9orf72, Ralgps1, Prkab1, Abca16, Mta3, Tcf7, Pkd1, Nxn, Romo1, Afap1l2, Lyar, Retnlg, Snd1, Aktip, Dlx3, Chaf1b, Nlrp2, Cfi,
Cep43, Nrgn, Nsun5, Scg5, Sox4, mt-Tl1, Pkp4, Urm1, Plekhm1, Nr2c2, Uckl1, Rab5c, Arfgef3, Nr1i2, Marcks, Ociad2, Itgal, Irak2, Me1, Csk, Zhx3, Amacr, Mlh1, Klrc1, Lhfpl4,
Cox14, Cadps2, Septin14, Zmat5, Ncald, Aspa, Mtmr2, Mir149, Pon3, Fcrl2, Lcp1, Lrig1, Uchl1, Gmeb2, Ctsd, Ctdsp1, Rhbg, Itch, Nos1ap, Dynll1, Man2a1, Eif4g1, Slc35f1, Tmem121b, Klhdc10,
Itga7, Myo6, Rab4b, Lrba, Dnajb14, Plaat3, Fam3a, Xdh, Nfic, Tbc1d10a, Per2, Fgf14, Cdkn2aip, Pdss2, Elmod1, Lbr, Abcc12, Sar1b, Adgrb3, P2ry14, Zfp341, Mei4, Dnase1l2, Pcdhgb2, Zfp266,
Sox17, Dicer1, Chrnb2, Klc3, Gria2, Cst6, St6galnac2, Btrc, Rnf208, Acox1, Sorbs2, Slc38a8, Morc3, Acad8, Cacna2d1, Pygl, Tlk1, Glmp, Mtfmt, Xrcc5, Emcn, Cd1d1, Slc1a1, Sh3bp2, Prdm4,
Or1e1c, Il4i1, Sec63, Csnk1g2, Vsig4, Abcg5, B4galt5, Dlec1, Hoxc13, Mettl23, Ccl25, Slc50a1, Papola, Rhd, Col4a5, Gemin4, Ocstamp, Ctsk, Nucb2, Edc3, Dguok, Fam120a, Utp4, Zbtb20, Cimip6,
Dhrs7b, Vps13c, Ncapd3, Adcy1, Tmem248, Kmt5b, Luc7l3, Dnah1, Spink12, Stt3b, Gja8, Dhx9, Fcgbp, Clcnkb, Lrig3, Agpat1, Naga, Rnf168, Ncoa5, Pmp22, Ppox, Tmc6, Bnip5, Setd1a, Ms4a7,
Gusb, Tiparp, Smad3, Agl, Tmem240, Gnao1, Cebpa, Abca13, Bysl, Rit1, Immt, Eif4g2, Rhbdl1, Slc26a1, Pla2g4e, Gpr84, Nav2, Sgip1

Gene set: MP_ABNORMAL_ENZYME_COENZYME_LEVEL
altered level of any enzyme or their cofactors, that act as catalysts to induce chemical changes in other substances
Exact source: MP:0005319
